# intracellularly phosphatidylinositol-3,5-bisphosphate-gated monatomic cation channel activity

Organism: Macaca mulatta
Source: Gene Ontology annotations
Aspect: molecular function
Evidence codes: IBA biological aspect of ancestor; IEA electronic annotation

Enables the transmembrane transfer of cations by a channel that opens when phosphatidylinositol-3,5-bisphosphate has been bound by the channel complex or one of its constituent parts.

Genes annotated directly (3):
- MCOLN1 (mucolipin TRP cation channel 1): enables, IEA
- TPCN1 (two pore segment channel 1): enables, IEA
- TPCN2 (two pore segment channel 2): enables, IBA; IEA

Identifier: GO:0097682
Synonyms: intracellular phosphatidylinositol-3,5-bisphosphate-sensitive monatomic cation channel activity
Parent terms: is a intracellularly ligand-gated monoatomic ion channel activity; is a ligand-gated monoatomic cation channel activity
